# nuclear polyadenylation-dependent snRNA catabolic process

Organism: Caenorhabditis elegans
Source: Gene Ontology annotations
Aspect: biological process
Evidence codes: IBA biological aspect of ancestor

The chemical reactions and pathways occurring in the nucleus and resulting in the breakdown of a small nuclear RNA (snRNA) molecule, initiated by the enzymatic addition of a sequence of adenylyl residues (polyadenylation) at the 3' end the target snRNA.

Genes annotated directly (1):
- crn-3 (Exosome complex component 10 homolog): involved in, IBA

Identifier: GO:0071037
Parent terms: is a snRNA catabolic process; is a nuclear RNA surveillance
